Organism: Homo sapiens
Source: Enrichr library ChEA 2022
Set type: target genes near binding peaks of a transcription factor in ChIP experiments
Resource: https://maayanlab.cloud/chea3/

Genes (1629):
AAK1, ABCD2, ABCG2, ABHD12B, ABI3, ACADM, ACBD5, ACBD6, ACOT7, ACP6, ACSF3, ACSL6, ACTA1, ACTB, ACTG2, ACTL9, ACTN4, ACY3, ACYP1, ADAM20, ADAM8, ADAMTS1, ADARB1, ADD1, ADH4,
ADORA2A, ADORA3, ADPRH, ADRM1, AEBP1, AEBP2, AFTPH, AGBL5, AGPAT1, AHCYL1, AHCYL2, AHNAK, AIM2, AIP, AIPL1, AK2, AKAP13, AKAP4, AKNA, AKR1A1, AKTIP, ALCAM, ALDH18A1, ALG10B, ALG9,
ALKBH2, ALKBH8, ALOX5AP, AMFR, AMPD3, AMZ2, ANAPC13, ANAPC7, ANKRD29, ANKRD55, ANP32A, ANP32E, ANPEP, ANTXRL, ANXA1, ANXA11, ANXA2, ANXA6, ANXA8, AP2B1, AP2S1, AP3M2, AP4B1, AP4E1, APBB1IP,
APEH, APOA4, APOBEC3B, APOBEC3H, APOD, APOO, AQP3, AQP9, ARHGAP11A, ARHGAP11B, ARHGAP12, ARHGAP15, ARHGAP21, ARHGAP25, ARHGAP31, ARHGEF2, ARHGEF3, ARHGEF6, ARID1A, ARID3B, ARID5A, ARID5B, ARL17A, ARL4C, ARL5B,
ARL6IP5, ARMC5, ARPC1B, ARPC2, ARPC5, ARSA, ASB15, ASB2, ASCC1, ASH1L, ASIP, ASMTL, ASNSD1, ASPHD2, ASXL2, ATF6, ATG16L2, ATG4C, ATL2, ATOH7, ATP10A, ATP13A5, ATP2B4, ATP6AP2, ATP6V0A2,
ATP6V0E1, ATP8B3, ATXN1, ATXN2L, ATXN7L1, AUH, AURKAIP1, AVP, B2M, B4GALT3, BAK1, BANP, BATF, BATF3, BCAS1, BCAT1, BCAT2, BCL11B, BCL2, BCL2A1, BCL2L11, BCL3, BCL6, BCOR, BDH1,
BEND5, BFAR, BHLHE40, BID, BIK, BLK, BLZF1, BMF, BMP2K, BNIP2, BNIP3L, BRWD3, BSPRY, BTBD19, BTF3L4, BTG1, C2CD4D, CA14, CA6, CALCOCO1, CALCOCO2, CALCR, CALM1, CALM3, CALR,
CAMK2D, CAMK2G, CAMK4, CAP1, CAPG, CAPN10, CAPN14, CAPRIN1, CAPZA1, CARHSP1, CASP2, CASP6, CASP8, CASP9, CBFA2T3, CBLB, CBLL1, CBX6, CBX8, CCAR1, CCDC126, CCDC137, CCDC69, CCDC7, CCDC80,
CCDC86, CCDC88C, CCDC97, CCL1, CCL27, CCND2, CCND3, CCNI, CCNK, CCNL1, CCR4, CCR5, CCR7, CCT3, CD101, CD164, CD180, CD1A, CD2, CD226, CD244, CD300A, CD38, CD44, CD47,
CD48, CD53, CD55, CD69, CD79A, CD81, CD82, CD96, CD99, CDC14A, CDC20, CDC37, CDC42SE1, CDCA5, CDCA7, CDCA7L, CDK12, CDK16, CDK19, CDK2AP1, CDK5RAP3, CDKAL1, CDKL4, CDKN1B, CDKN2B,
CDKN2C, CEACAM18, CEBPB, CEL, CELA3B, CELF2, CENPN, CEP152, CEP192, CEP350, CEP55, CEP68, CFLAR, CHAC1, CHAF1B, CHD2, CHGB, CHKA, CHMP7, CHORDC1, CHRNA6, CHST11, CHST12, CHST2, CHSY1,
CIITA, CIMAP1B, CITED2, CKLF, CLASP1, CLCN1, CLEC4M, CLIC1, CLINT1, CLIP4, CLK3, CLN3, CLTC, CMAS, CMTM1, CMTM3, CMTM7, CNKSR2, CNOT8, CNPY2, COG2, COL9A1, COL9A2, COLQ, COPB1,
COPE, COPS8, COQ10B, CORO1A, COTL1, COX6A2, COX8A, CPM, CPO, CPT1A, CRB1, CREB1, CREBL2, CREBZF, CREM, CRP, CSF2, CSF3, CSGALNACT2, CSK, CSNK1G3, CSRP3, CSTB, CSTF2T, CTBS,
CTDP1, CTLA4, CTSB, CXCL11, CXCL17, CXCL6, CXCR4, CXCR5, CXXC1, CYFIP2, CYP11A1, CYP46A1, DACH1, DAZL, DCAF12, DCTN5, DCUN1D4, DDIT3, DDX18, DDX21, DDX23, DDX3Y, DDX43, DDX55, DEFB132,
DEK, DENND1B, DENND2D, DENND3, DENND4A, DEPDC1B, DGCR6, DGKA, DHRS3, DHTKD1, DIABLO, DIS3L, DKK3, DMP1, DNAI2, DNAJB1, DNAJC11, DNAJC12, DNER, DNM2, DNMT1, DNTT, DOCK10, DOCK4, DOK2,
DPP3, DRAP1, DSTN, DTD1, DTHD1, DUS3L, DUS4L, DUSP10, DUSP28, DUSP5, DUSP6, DYNC1LI2, E2F3, EAPP, ECE1, EDARADD, EDEM1, EDEM3, EEA1, EEIG1, EEIG2, EFHB, EGR2, EGR3, EHBP1,
EIF1, EIF1AD, EIF2B2, EIF3F, EIF4A1, EIF4A2, EIF5AL1, ELK3, ELMO2, ELOF1, EMB, EMID1, EML2, EMP3, EMX2, ENHO, ENO1, ENPP6, EPOR, EPSTI1, ERAP2, ERGIC1, ERLIN1, ERLIN2, ERMP1,
ESM1, ESYT2, ETS1, EVL, EVPL, EVPLL, EXOC2, EXT1, EXT2, EZH2, EZR, F11R, F5, FAH, FAM117B, FAM153B, FAM167B, FAM170B, FAM25C, FAM76B, FAM9C, FBLN2, FBLN7, FBRS, FBRSL1,
FBXL12, FBXL22, FBXO11, FBXO25, FBXO3, FBXO32, FBXO34, FBXW8, FCER2, FCGR3A, FCHO1, FCHSD2, FCRLB, FGFR1, FGGY, FGL1, FGL2, FIGLA, FIS1, FKBP5, FLAD1, FLI1, FLOT1, FLOT2, FMNL1,
FMO1, FNBP1, FNDC7, FOLR1, FOLR3, FOXC2, FOXD4L6, FOXO1, FOXO3, FOXP1, FRAT2, FRG2, FRG2B, FRG2C, FRK, FUCA1, FUT4, FUT7, FYRD1, GABRR3, GALM, GALNT5, GALNT6, GANAB, GANC,
GAS2, GATA3, GATAD2B, GBA3, GBP2, GBP4, GFI1, GGA2, GIMAP2, GIMAP4, GJA3, GKN2, GLB1L3, GLCCI1, GLG1, GLUL, GMDS, GMEB2, GMPR2, GNA12, GNA15, GNAI1, GNAQ, GNAS, GNAT3,
GNG2, GNG4, GNG5, GNPDA1, GNPDA2, GNPNAT1, GNS, GOLGA6L10, GOLGA8B, GOLGA8G, GOLPH3L, GOLT1B, GOT1, GPATCH2, GPBP1L1, GPD1L, GPR132, GPR141, GPR155, GPR160, GPR171, GPR174, GPR176, GPR183, GPR25,
GPR35, GPR65, GPRC5A, GPRIN3, GPX6, GRB2, GRHL3, GRK5, GRK6, GRPEL2, GSK3B, GSPT1, GSTA5, GTF2A1, GTF2I, GTF2IRD1, GTF2IRD2B, GTF3A, GTPBP4, GTSF1L, GYPC, GZF1, H6PD, HAAO, HAS3,
HBP1, HDAC7, HDC, HEBP2, HECA, HEG1, HELQ, HERC6, HERPUD1, HEXIM1, HGF, HHLA2, HIPK2, HIVEP1, HIVEP2, HK1, HKDC1, HMGB1, HMGN2, HMGN4, HNRNPA0, HNRNPA1, HNRNPA3, HNRNPC, HNRNPL,
HNRNPUL1, HOOK2, HRAS, HSBP1L1, HSDL2, HSH2D, HSPA13, HSPA6, HUWE1, ICOS, ICOSLG, IDE, IER2, IER5, IFI16, IFI6, IFIT3, IFIT5, IFNA1, IFNA6, IFNAR2, IFNB1, IFRD1, IFT38, IFT88,
IGF1, IGFBP4, IGSF6, IKBIP, IKBKB, IKZF1, IL10, IL10RA, IL12RB1, IL16, IL17A, IL17RA, IL18R1, IL19, IL1B, IL1RN, IL23R, IL2RA, IL2RG, IL31RA, IL32, IL4, IL4R, IL5, IL7R,
ILF2, ING1, ING3, INO80, INPP4A, INSIG1, IPO8, IQGAP2, IQGAP3, IRF2BP2, IRF4, IRS2, ISCU, ISG20, ITGA4, ITGA6, ITGAL, ITGAM, ITGB2, ITM2B, ITPKA, ITPR1, IVNS1ABP, JARID2, JMY,
JOSD1, JUN, JUNB, JUND, KCNA3, KCNAB2, KCNE1, KCNJ13, KCNJ5, KCNJ9, KCNQ5, KCTD5, KDM3A, KDM5B, KDM6B, KHDRBS1, KHSRP, KIF2C, KIF5B, KIFC1, KLC2, KLF10, KLF6, KLF7, KLHDC4,
KLHL15, KLHL2, KLHL21, KLHL31, KMO, KPNA1, KPNA6, KPTN, KRT33A, KRT6A, KRTAP17-1, KRTAP20-2, KRTAP21-3, KRTAP27-1, KRTAP5-3, KRTAP8-1, L3MBTL3, LAIR1, LAIR2, LAMA3, LAMB4, LAPTM4A, LAPTM5, LAT, LAYN,
LBH, LBR, LCK, LCP1, LDHA, LDHC, LDHD, LDLR, LEPROTL1, LFNG, LIG1, LIG3, LIG4, LIM2, LIME1, LINS1, LMO7, LNPEP, LOX, LPAR5, LPIN1, LRFN2, LRFN4, LRIG1, LRPPRC,
LRRC1, LRRC27, LRRC37A, LRRC37A3, LRRC8C, LRRFIP1, LRRIQ4, LRRN2, LSG1, LSM4, LSM5, LTA, LY6E, LY9, LYL1, LYPLA1, LYSMD2, LYST, MACF1, MAD2L1BP, MAF, MAL, MAMDC2, MAN1C1, MAP1LC3B2,
MAP3K14, MAP3K8, MAP3K9, MAP4K4, MAP7, MAPK1, MAPK3, MAPK6, MAPK9, MAZ, MB, MBNL1, MBNL2, MBP, MC1R, MDM2, MDM4, MED11, MED14, MED18, MEOX1, MEPCE, METTL13, MFAP1, MFF,
MFNG, MFSD6, MGA, MGAT1, MGAT5, MGP, MGST3, MIA2, MIB1, MICAL1, MICAL2, MICB, MID1IP1, MKRN1, MKX, MLEC, MLLT3, MLLT6, MMP12, MMP25, MMP9, MORF4L1, MORF4L2, MPHOSPH9, MPP1,
MR1, MREG, MRGPRX3, MRPL14, MRPL16, MRPL24, MRPL37, MRPL48, MRPS15, MRPS35, MS4A15, MTCH2, MTHFD2, MTIF3, MTMR12, MTMR4, MTO1, MTRR, MTX3, MUC1, MUC15, MUC17, MUTYH, MVP, MYADM,
MYB, MYBL2, MYBPC3, MYCBP2, MYCBPAP, MYH9, MYL12A, MYO18B, MYO1A, MYO1F, MYO1G, N4BP2, NAAA, NADSYN1, NAIF1, NANOS2, NAP1L1, NAP1L4, NAPSA, NASP, NBEAL2, NBPF10, NBPF6, NCAPD3, NCAPH,
NCOA1, NCSTN, NDFIP1, NDUFA9, NDUFAF4, NDUFB6, NDUFS2, NDUFS5, NEDD9, NEIL3, NET1, NEU3, NFATC2, NFATC3, NFE2L1, NFE2L2, NFE2L3, NFIL3, NFKBIA, NFYC, NGLY1, NHLRC3, NHS, NIPAL3, NKG7,
NLK, NLRP3, NLRP6, NME7, NNT, NOL11, NOP58, NPAT, NPY, NR1D1, NR2E1, NR4A3, NSMCE1, NT5DC3, NUBP1, NUCB2, NUDC, NUDT16, NUMA1, NUP155, NUP160, NUP210L, NUP50, NUP62, NVL,
OFD1, OGFOD2, OMG, OR13F1, OR1B1, OR2L3, OR4A15, OR4D9, OR4Q3, OR6K3, OR8G5, ORAI2, ORMDL2, OSBPL9, OSM, OTUD1, OXSR1, P2RX7, PA2G4, PABPN1, PAFAH2, PARK7, PARP10, PARP12, PARP8,
PARVB, PARVG, PBXIP1, PCBP1, PCDH8, PCGF6, PCIF1, PCM1, PCSK7, PDCD4, PDCD6, PDE4A, PDE4DIP, PDLIM1, PDLIM4, PDP2, PDS5A, PDZD9, PER1, PES1, PEX13, PEX2, PFKM, PGLYRP4, PGM1,
PGM2L1, PGS1, PHF1, PHF12, PHF19, PHLDB3, PHYH, PIGV, PIK3C3, PIK3IP1, PIK3R6, PIM1, PIM2, PIP5K1C, PKD2L1, PKN2, PKP2, PLAC8, PLAU, PLCG1, PLCH1, PLCL1, PLCL2, PLCXD1, PLCXD2,
PLD2, PLEC, PLEKHA1, PLEKHG3, PLEKHO1, PLIN2, PLK1, PMAIP1, PMF1, PMFBP1, PMVK, PNKD, PNP, PNRC2, POC5, POLG, POLI, POLR2A, POLR2D, POLR2J3, POLR3F, POM121L12, POU2AF1, PPFIA3, PPIAL4A,
PPIAL4C, PPIAL4D, PPIAL4E, PPIAL4G, PPID, PPM1B, PPM1K, PPP1CA, PPP1CC, PPP1R12B, PPP1R14B, PPP1R15A, PPP1R15B, PPP1R16B, PPP1R2, PPP1R3F, PPP1R9B, PPP2CB, PPP3CC, PPP3R1, PPRC1, PPT1, PRB1, PRCC, PRDM1,
PRDX1, PREP, PRG4, PRKACG, PRKCB, PRKCH, PRKCQ, PRKD2, PRL, PRMT3, PROC, PROCA1, PROKR1, PROM1, PRP4K, PRPF38B, PRR7, PRSS8, PSIP1, PSMA1, PSMA6, PSMB9, PSMD7, PSMF1, PSMG1,
PSRC1, PSTPIP1, PTAFR, PTGDR, PTGER2, PTGER3, PTGER4, PTGES3, PTGR2, PTMS, PTP4A2, PTPN22, PTPN3, PTPN7, PTPRC, PTTG1IP, PUM1, PVRIG, PYHIN1, QDPR, QRICH2, QSOX1, QTGAL, RAB11B, RAB11FIP1,
RAB18, RAB19, RAB27A, RAB31, RAB37, RAB38, RAB3GAP1, RAB43, RAB6C, RAB8B, RAC2, RAD21, RAD51C, RAD54L, RAG1, RALGAPA2, RANBP3, RANBP9, RANGRF, RAP1A, RASA2, RASA3, RASGRP1, RASGRP2, RASGRP3,
RASSF1, RBBP4, RBBP5, RBCK1, RBM14, RBM15, RBM17, RBM33, RBM38, RBM4, RBM42, RBM5, RBX1, RCAN3, RCOR1, RCSD1, RDH10, REEP5, RELA, REN, REPIN1, RER1, RERE, REXO1, RFTN1,
RFX3, RFX5, RFX7, RFX8, RGMB, RGS1, RHBDD1, RHD, RHEB, RHOBTB2, RHOC, RHOG, RHOH, RHOQ, RIC8B, RICTOR, RILPL2, RLN1, RMND5A, RNASE2, RNASE4, RNASEH2B, RNASEL, RNF10, RNF115,
RNF125, RNF126, RNF144A, RNF144B, RNF149, RNF157, RNF166, RNF213, RNF34, RNF44, RNF6, ROPN1L, RPA3, RPL10, RPL7, RPS15A, RPS3A, RPS6KA5, RRM1, RRM2, RRP15, RRP1B, RRS1, RSAD2, RSBN1,
RUMY1, RUMY2, RUMY4, RUNX1, RUNX3, RXFP4, RYBP, S100A4, S100A6, S100P, S100PBP, S1PR1, SAA2, SAC3D1, SACM1L, SAMD10, SAMD13, SAMD3, SAT1, SATB1, SBF1, SCAMP2, SCGB1A1, SCN10A, SCPEP1,
SCUBE1, SDCBP, SDCBP2, SEC11A, SEC11C, SEC14L1, SEC31B, SEC61A2, SEC63, SECTM1, SELL, SELPLG, SEMA4D, SERPINE1, SERTAD1, SESN1, SESN2, SESN3, SF1, SF3A3, SFPQ, SFT2D1, SH2B1, SH2B3, SH2D1A,
SH2D3C, SH3GLB1, SHF, SIGIRR, SIGLEC15, SIK2, SIM1, SIVA1, SKA2, SKAP1, SLA, SLAMF1, SLAMF6, SLAMF7, SLC10A7, SLC11A2, SLC12A6, SLC16A6, SLC1A3, SLC1A4, SLC25A18, SLC25A19, SLC25A23, SLC25A35, SLC25A44,
SLC2A8, SLC30A1, SLC30A5, SLC30A6, SLC33A1, SLC35D1, SLC35F5, SLC37A3, SLC38A2, SLC39A10, SLC43A3, SLC47A1, SLC5A3, SLC7A5, SLC7A9, SLC9A2, SLC9A8, SLCO3A1, SLCO4A1, SLFN5, SMAD2, SMAD7, SMAP2, SMARCA2, SMC2,
SMG1, SMG7, SMYD4, SNAP23, SNAPC1, SNRK, SNRPB2, SNTB2, SNUPN, SNX10, SNX20, SNX31, SORBS1, SOS1, SOX4, SP1, SP140L, SP3, SPAG7, SPATA20, SPATS2L, SPDYE6, SPG11, SPG7, SPINK2,
SPN, SPOCK2, SPPL3, SPRED2, SPRY1, SPTBN1, SPTLC3, SRD5A3, SREBF1, SRGN, SRI, SRM, SRP19, SRP9, SRRM2, SSBP2, SSBP3, ST3GAL1, ST8SIA4, ST8SIA6, STAG2, STAM, STAMBPL1, STAT1, STAT3,
STAU2, STBD1, STIP1, STK16, STK17A, STK17B, STK33, STK35, STK39, STMN1, STON1, STRN3, STT3A, STX12, STX1A, SUCLG2, SUFU, SULT6B1, SUN2, SUPT4H1, SURF4, SUSD3, SYF2, SYNGR2, SYNGR4,
SYNJ1, SYPL1, SYTL3, TADA1, TAF12, TAGAP, TAGLN2, TAPBPL, TARDBP, TARS2, TAS2R42, TATDN2, TBC1D1, TBC1D10C, TBC1D22B, TBC1D25, TBC1D5, TBL1X, TBL1XR1, TCL1A, TCP11, TCTA, TEDDM1, TES, TESK1,
TESK2, TFB1M, TFCP2L1, TGFBR2, TGIF2, THAP11, THAP9, THRAP3, TIFA, TIGD3, TIGD4, TIPE1, TIPRL, TJP2, TKT, TLE3, TLE4, TM7SF3, TMC1, TMC6, TMCO2, TMED10, TMED5, TMEM114, TMEM140,
TMEM14C, TMEM168, TMEM185B, TMEM187, TMEM200C, TMEM212, TMEM39B, TMEM50A, TMEM59, TMEM9B, TMIGD1, TMPO, TMPRSS11B, TMSB10, TMX2, TNFRSF10A, TNFRSF10D, TNFRSF14, TNFRSF1A, TNFRSF1B, TNFSF10, TNFSF14, TNFSF4, TNKS2, TNP1,
TNRC6B, TOB1, TOM1, TOMM40, TOP2B, TOR1AIP1, TOX, TP53INP1, TP63, TPD52, TPD52L2, TPM4, TPP2, TRA2B, TRABD, TRAF3IP3, TRAFD1, TREX1, TRHR, TRIAP1, TRIB1, TRIM13, TRIM48, TRIM8, TRMT2B,
TRMT5, TRNAU1AP, TRPC4AP, TRPV2, TSHR, TSLIG3B, TSPAN2, TSPAN5, TSPAN9, TSSC4, TTC13, TTC21B, TTC28, TTC39B, TTC9, TTF2, TUBA1B, TXK, TXNDC12, TYMS, TYW2, U2AF2, UBAC2, UBAP2, UBC,
UBE2B, UBE2G1, UBE2S, UBN2, UBP1, UBTD2, UCHL5, UCK2, UCP2, UEVLD, UGGT2, UGT2A1, UGT8, ULBP2, UMODL1, UNK, UPF1, UPF2, UQCRC2, USP1, USP22, USP25, USP32, USP34, USP44,
USP45, USP48, USP5, USP7, UXS1, VAMP1, VAMP4, VAPA, VCF1, VIM, VPS37B, VSIG4, VSX1, VTI1B, WASF1, WASF2, WBP2NL, WDFY1, WDR35, WDR59, WDR70, WDR74, WEE1, WFDC11, WFDC2,
WFDC3, WHAMM, WIPF1, WIPI1, WNK1, WNT3, WWOX, XAF1, XCL2, XPO7, XYLT1, YEATS4, YES1, YIPF4, YWHAH, YWHAZ, YY1, YY1AP1, ZAR1, ZBED2, ZBED4, ZBED5, ZBP1, ZBTB17, ZBTB24,
ZBTB37, ZBTB41, ZBTB44, ZBTB5, ZC3H12D, ZC3H3, ZC3H7A, ZC3HAV1L, ZDHHC17, ZFP36, ZFYVE28, ZKSCAN2, ZMYM1, ZNF101, ZNF160, ZNF184, ZNF250, ZNF267, ZNF281, ZNF292, ZNF302, ZNF334, ZNF33B, ZNF345, ZNF347,
ZNF354C, ZNF367, ZNF415, ZNF43, ZNF44, ZNF443, ZNF518A, ZNF552, ZNF558, ZNF580, ZNF595, ZNF606, ZNF613, ZNF669, ZNF670, ZNF689, ZNF697, ZNF704, ZNF706, ZNF736, ZNF768, ZNF770, ZNF784, ZNF799, ZNF80,
ZNFX1, ZNRF2, ZSCAN2, ZSCAN20

Gene set: MYB 26560356 Chip-Seq TH2 Human
Study: PMID:26560356
